GO term: tRNA (5-carboxymethyluridine(34)-5-O)-methyltransferase activity
Species: Arabidopsis thaliana
Database: Gene Ontology annotations
Description: Catalysis of the reaction: 5-(carboxymethyl)uridine34 in tRNA + S-adenosyl-L-methionine = 5-(2-methoxy-2-oxoethyl)uridine34 in tRNA + S-adenosyl-L-homocysteine. The methylation occurs on the modified base.
Identifier: GO:0106335
Parent terms: is a tRNA (uridine) methyltransferase activity
Aspect: molecular function
Evidence codes: IBA biological aspect of ancestor; IEA electronic annotation

Genes annotated directly (1):
- AT1G36310 (S-adenosyl-L-methionine-dependent methyltransferases superfamily protein): enables, IEA; IBA
